# pi-body

Organism: Homo sapiens
Source: Harmonizome dataset GO Cellular Component Annotations 2025
Set type: cellular component
Association: gene-cellular component associations from curated gene annotations
Measurement: association by literature curation

A P granule that contains the PIWIL2-TDRD1 module, a set of proteins that act in the primary piRNA pathway. The pi-body corresponds to the cementing material between mitochondria found in gonocytes. (Gene Ontology, GO_0071546)

Genes (10):
- TDRD5 (tudor domain containing 5)
- TDRKH (tudor and KH domain containing)
- DDX4 (DEAD-box helicase 4)
- ASZ1 (ankyrin repeat, SAM and basic leucine zipper domain containing 1)
- TDRD1 (tudor domain containing 1)
- ANKRD34B (ankyrin repeat domain 34B)
- ANKRD34A (ankyrin repeat domain 34A)
- MOV10L1 (Mov10 like RNA helicase 1)
- ANKRD34C (ankyrin repeat domain 34C)
- PIWIL2 (piwi like RNA-mediated gene silencing 2)

Link: http://amigo.geneontology.org/amigo/term/GO:0071546
